# positive regulation of macroautophagy (GO:0016239)

Organism: Caenorhabditis elegans
Source: WormEnrichr library GO Biological Process 2018
Set type: genes annotated to a Gene Ontology biological process

Genes (11):
rbg-1 epg-7 sesn-1 lgg-1 inpp-1 rsks-1 atg-7 lgg-2 unc-26 lipl-4 pha-4
